MAP kinase scaffold activity
Saccharomyces cerevisiae S288C, Gene Ontology annotations

The binding activity of a molecule that functions as a physical support for the assembly of a multiprotein mitogen-activated protein kinase (MAPK) complex. Binds multiple kinases of the MAPKKK cascade, and also upstream signaling proteins, permitting those molecules to function in a coordinated way. Bringing together multiple enzymes and their substrates enables the signal to be transduced quickly and efficiently.

Identifier: GO:0005078
Synonyms: MAP-kinase scaffold protein activity
Parent terms: is a signaling adaptor activity; is a protein complex scaffold activity
Aspect: molecular function
Evidence codes: IBA biological aspect of ancestor; IDA direct assay; IMP mutant phenotype; IPI physical interaction

Genes annotated directly (6):
- AHK1 (Ahk1p): enables, IPI with SHO1 (part of osmosensory signaling pathway via Sho1 osmosensor; has input SHO1) PMID:26787842; IPI with HKR1 (part of osmosensory signaling pathway via Sho1 osmosensor; has input HKR1) PMID:26787842; IPI with PBS2 (part of osmosensory signaling pathway via Sho1 osmosensor; has input PBS2) PMID:26787842; IPI with STE11 (part of osmosensory signaling pathway via Sho1 osmosensor; has input STE11) PMID:26787842
- PBS2 (mitogen-activated protein kinase kinase PBS2): enables, IPI with SHO1 (part of osmosensory signaling pathway via Sho1 osmosensor; has input SHO1) PMID:15200958; IPI with STE11 (has input STE11) PMID:15200959; IPI with SHO1 (has input SHO1) PMID:9180081; IPI with HOG1 (has input HOG1) PMID:9180081; 1 more
- SHO1 (osmosensor SHO1): enables, IMP (part of osmosensory signaling pathway via Sho1 osmosensor) PMID:15200958; IPI with PBS2 (part of osmosensory signaling pathway via Sho1 osmosensor; has input PBS2) PMID:15200958; IPI with STE11 (part of osmosensory signaling pathway via Sho1 osmosensor; has input STE11) PMID:16778768
- SPA2 (Spa2p): enables, IDA PMID:12361575; IMP PMID:12361575; IBA
- SPH1 (Sph1p): enables, IBA
- STE5 (Ste5p): enables, IPI with FUS3 (has input FUS3) PMID:7851759; IPI with STE7 (has input STE7) PMID:7851759; IPI with STE11 (has input STE11) PMID:7851759; IDA PMID:8062390
